CXCL12
Homo sapiens, Harmonizome dataset Guide to Pharmacology Protein Ligands of Receptors

chemokine (C-X-C motif) ligand 12. This antimicrobial gene encodes a stromal cell-derived alpha chemokine member of the intercrine family. The encoded protein functions as the ligand for the G-protein coupled receptor, chemokine (C-X-C motif) receptor 4, and plays a role in many diverse cellular functions, including embryogenesis, immune surveillance, inflammation response, tissue homeostasis, and tumor growth and metastasis. Mutations in this gene are associated with resistance to human immunodeficiency virus type 1 infections. Multiple transcript variants encoding different isoforms have been found for this gene. [provided by RefSeq, Sep 2014] (NCBI Entrez Gene Database, 6387)

Link: http://www.guidetopharmacology.org/GRAC/LigandDisplayForward?ligandId=6387
Set type: ligand (protein)
Association: receptor-ligand (protein) associations by expert curation
Measurement: association by literature curation

Genes (3):
ACKR3, CXCR3, CXCR4
